# IRF5 (interferon regulatory factor 5)

Organism: Homo sapiens
Source: ChEA3 tissue library, pancreas
Content: genes co-expressed with the factor in samples of this tissue

Co-expressed genes (300):
FES, MLKL, GMIP, MYO9B, NOD1, FGD2, CCDC9, ARHGAP45, GRK2, CYTH1, RNF166, LAT, ITGAM, CSK, DGKZ, PTPN18, FMNL1, GSDMD, CLEC2D, UBA7, ZNF707, ZNF276, LILRB3, STAT5A, ANKMY1,
LIME1, ZMIZ2, CYTH4, JAK3, FGD3, EHBP1L1, MFNG, ABHD17A, PIK3R6, PSTPIP1, DENND3, ARHGEF1, PRKD2, MMP25, RHBDF2, PTPN6, PRAM1, IMPDH1, MICALL2, OGFR, SIPA1, NLRC5, DOK3, CCDC88B, ABTB1,
ARRB2, SP100, PPM1M, LGALS9, SPOUT1, DHX58, CSF3R, APOBR, MIGA2, ZGPAT, MYO1F, EML3, RTEL1-TNFRSF6B, CENPT, MAP4K2, NFKB2, CDC37, PLEKHO2, PTPN7, FHOD1, DTX1, FERMT3, POU2F2, PARVG, HSH2D,
AGAP5, TRIM38, SH2B2, PSD4, MTMR14, KCNAB2, SEMA4A, CTDSP1, DGKQ, D2HGDH, ARAP3, POLM, INPP5D, SCARF1, FKBP15, ZYX, MAP4K1, VPS9D1, KANK3, ARRDC1, TNK2, KRI1, TNFRSF25, FZR1, ZBTB7A,
DEF6, KMT2B, WDR81, DIS3L2, DGKA, MOB3A, WWP2, CORO1A, MX2, TAFAZZIN, FCHSD1, CCDC61, INTS11, MOB2, ANKRD13D, SLC8B1, ZBTB7B, CAPN10, TRIM47, FCHO1, PARP12, DCAF15, ARHGAP9, TEPSIN, GDPD3,
CACTIN, SH3BP2, LCAT, TNFRSF14, TMCO4, TSNARE1, KAT2A, RNPEPL1, RP11-793H13.10, TYK2, MED15, DHX34, C5AR1, DBNL, IFI16, CIITA, NPEPL1, GAS2L1, TTC7A, FBF1, MAP3K6, RHOT2, MAST3, ARRDC2, INO80B,
MYO15B, C1orf159, CARS2, UCKL1, XRCC3, ARFRP1, TRANK1, YPEL3, SH3GLB2, BRF1, CXXC1, ITGAX, SP140L, MIIP, KLF2, SHFL, SIN3B, ANAPC2, RASAL3, STXBP2, PRMT7, TRIM14, UBALD1, PACS1, KLHDC4,
TSC2, RABEP2, PTK2B, TRADD, PMS2P3, TRAF5, ACSS1, LAIR1, FHIP2B, TRABD, HGS, PHYKPL, SP110, EFHD2, PTPRE, DDX51, PML, SLC27A1, HLA-DMA, ITGAL, AGAP3, SHKBP1, MAPK8IP3, PCED1B, CNTRL,
WASH2P, RGS14, HDAC10, PIDD1, SHARPIN, SAMD10, TNIP2, SURF6, IRF1, AC145212.2, PRR5L, AXIN1, HK3, PRKCD, POLL, TRPM4, ENGASE, PLEKHN1, SIRT7, TMC6, WASH6P, TCIRG1, IKBKE, IKZF3, E4F1,
CICP14, SBNO2, CD84, TRAF1, UNKL, RARA, PARP3, PARP10, STK25, MYO1G, EXOC3L2, IGSF6, OSBPL5, SAP25, MAP3K3, PNPLA2, RP11-274B21.3, AGAP4, STX4, ULK3, AC009950.1, ZNF526, HLA-F, CNKSR1, PACS2,
CARD19, TRPV4, IRF7, SDHAP1, PDLIM7, MLLT6, LZTS2, LIPE, DENND6B, APOL3, AKNA, ZNF213, TCHP, NOD2, ZNF335, AC093838.4, ZNF142, UNC13D, RGS19, SH2D3C, SPI1, SMG9, PGGHG, FRS3, TAOK3,
SH2B1, ARFGAP1, ITFG2, ATAD3B, PILRB, NDOR1, MAP3K11, IKBKG, WDR90, MROH1, MKNK1, TBC1D17, AGAP9, LILRB1, LAPTM5, PPP1R12C, HEXD, TRIM22, WAS, FPGS, TAF1C, HDAC7, MOB3C, IRF3, CROCC
